Disease: gastritis
Species: Xenopus tropicalis
Database: Alliance of Genome Resources disease annotations
Description: A stomach disease that is an inflammation of the lining of the stomach.
Identifier: DOID:4029
Synonyms: Gastritides
Parent terms: is a gastroenteritis; is a stomach disease
Child terms with annotated genes: bacterial gastritis (5); alcoholic gastritis (5); atrophic gastritis (4)
Evidence codes: IEA electronic annotation

Associated genes (12):
- arpc1b (actin related protein 2/3 complex subunit 1B): implicated via orthology, IEA based on ARPC1B (Hsa)
- cblif (cobalamin binding intrinsic factor): implicated via orthology, IEA based on Cblif (Rno)
- cxcl2 (C-X-C motif chemokine ligand 2): implicated via orthology, IEA based on CXCL8 (Hsa)
- cxcl8a (C-X-C motif chemokine ligand 8a gene 1): implicated via orthology, IEA based on CXCL8 (Hsa)
- cxcl8a.2 (C-X-C motif chemokine ligand 8a gene 2): implicated via orthology, IEA based on CXCL8 (Hsa)
- cxcl8b.2 (C-X-C motif chemokine ligand 8b gene 2): implicated via orthology, IEA based on CXCL8 (Hsa)
- gstm1 (glutathione S-transferase mu 1): implicated via orthology, IEA based on GSTM1 (Hsa)
- nfkbia (NFKB inhibitor alpha): implicated via orthology, IEA based on Nfkbia (Rno)
- ptgs2 (prostaglandin-endoperoxide synthase 2): implicated via orthology, IEA based on Ptgs2 (Rno)
- tnf (tumor necrosis factor): implicated via orthology, IEA based on Tnf (Rno)
- trpa1 (transient receptor potential cation channel, subfamily A, member 1): marker via orthology, IEA based on Trpa1 (Rno)
- trpv1 (transient receptor potential cation channel, subfamily V, member 1): marker via orthology, IEA based on Trpv1 (Rno)

Further genes annotated to more specific terms (9):
- gpx2 (glutathione peroxidase 2)
- LOC116408818 (parathyroid hormone 4-like)
- atp4b (ATPase H+/K+ transporting subunit beta)
- il6 (interleukin 6)
- nos2 (nitric oxide synthase 2)
- jak2 (Janus kinase 2 (a protein tyrosine kinase))
- ptpn11 (protein tyrosine phosphatase, non-receptor type 11)
- mhc2-dab (major histocompatibility complex, class II, DA beta)
- gsr (glutathione reductase)
